Organism: Homo sapiens
Source: Enrichr library Jensen COMPARTMENTS
Set type: proteins located in a subcellular compartment
Resource: http://compartments.jensenlab.org/

Genes (30):
SMG1, FANCI, NABP2, TIMELESS, PPP4R3B, NEK1, CHEK1, TOPBP1, HUS1, RAD17, ATM, ERCC5, NOTO, INTS3, ATMIN, CDC6, PIAS3, EXO1, ATRIP, XPA, RAD9A, PPP4C, CRY2, MRC1, ERCC6,
RPA1, FANCD2, CLSPN, CDC45, ATR

Set: ATR-ATRIP complex
